MP_DECREASED_INTERLEUKIN_5_SECRETION
Mus musculus, MSigDB 2026.2.Mm, Mammalian Phenotype Ontology

reduction in the production or release of a cytokine that promotes differentiation and activation of eosinophils; it also triggers activated B-cells to differentiate into immunoglobulin-secreting cells

Exact source: MP:0008703

Members (23):
- Ccr4 (C-C motif chemokine receptor 4)
- Ccl2 (C-C motif chemokine ligand 2)
- Tnfsf11 (tumor necrosis factor (ligand) superfamily, member 11)
- Fpr2 (formyl peptide receptor 2)
- Prkcq (protein kinase C, theta)
- Bhlhe41 (basic helix-loop-helix family, member e41)
- Rsad2 (radical S-adenosyl methionine domain containing 2)
- Rnf128 (ring finger protein 128)
- Il17rb (interleukin 17 receptor B)
- Il25 (interleukin 25)
- Il4 (interleukin 4)
- Il1rl1 (interleukin 1 receptor-like 1)
- Ccrl2 (C-C motif chemokine receptor-like 2)
- Retnla (resistin like alpha)
- Nfatc2ip (nuclear factor of activated T cells, cytoplasmic, calcineurin dependent 2 interacting protein)
- Ccr6 (C-C motif chemokine receptor 6)
- Icos (inducible T cell co-stimulator)
- Il4ra (interleukin 4 receptor, alpha)
- Il5 (interleukin 5)
- Hrh1 (histamine receptor H1)
- Stat6 (signal transducer and activator of transcription 6)
- Rad50 (RAD50 double strand break repair protein)
- Il13 (interleukin 13)
